cAMP response element binding
Rattus norvegicus, Gene Ontology annotations

Binding to a cyclic AMP response element (CRE), a short palindrome-containing sequence found in the promoters of genes whose expression is regulated in response to cyclic AMP.

Identifier: GO:0035497
Synonyms: cAMP-responsive element binding; CRE binding; cyclic AMP response element binding; cyclic-AMP response element binding; cyclic-AMP-responsive element binding
Parent terms: is a RNA polymerase II cis-regulatory region sequence-specific DNA binding
Aspect: molecular function
Evidence codes: IBA biological aspect of ancestor; IDA direct assay; IEA electronic annotation; ISO sequence orthology; ISS sequence or structural similarity

Genes annotated directly (11):
- Atf2 (activating transcription factor 2): enables, IDA PMID:12196528; IBA; ISO
- E4f1 (E4F transcription factor 1): enables, IEA; ISO
- Creb3l1 (cAMP responsive element binding protein 3-like 1): enables, ISS; IBA; ISO
- Creb1 (cAMP responsive element binding protein 1): enables, IBA; IEA; ISO
- Nr4a3 (nuclear receptor subfamily 4, group A, member 3): enables, ISS; ISO
- Creb3l2 (cAMP responsive element binding protein 3-like 2): enables, IBA; ISO
- Jun (Jun proto-oncogene, AP-1 transcription factor subunit): enables, ISO
- Atf4 (activating transcription factor 4): enables, IEA; ISO
- Jdp2 (Jun dimerization protein 2): enables, ISO
- Tcf12 (transcription factor 12): enables, IDA PMID:7683670
- Hmga2 (high mobility group AT-hook 2): enables, ISS; IEA; ISO
